Organism: Homo sapiens
Source: ChEA3 tissue library, osteoblast
Content: genes co-expressed with the factor in samples of this tissue

Co-expressed genes (300):
RCOR3, SH3YL1, POLI, DMTF1, ZNF248, TTC14, ZFP90, RNPC3, RNF170, IFT80, ZNF181, ZNF418, ZKSCAN1, ZNF224, DCAF10, ZNF10, UBN2, SPIN3, FEM1B, ZNF655, ZNF577, FBN1, GPBP1L1, RP11-295P9.13, DPY19L4,
RBM39, KLHDC1, SENP6, ZMYM5, RNF146, CATSPERE, ZNF251, CCPG1, SOS1, RNF103, BCLAF3, CCNT2, TUBE1, ZNF33A, RALGAPB, SLC25A36, ZNF12, CCDC39, TMEM106B, KIAA0232, RP11-632K20.7, ZKSCAN8, NAPEPLD, KRIT1, ZMYM6,
NSD3, ZFC3H1, GOLM2, PPM1A, VPS36, TM9SF2, NBPF12, SKIL, ZBTB1, DCAF17, WDR11, SEL1L, BMPR2, TTBK2, CARF, GTF2I, KIAA0753, ZMAT3, ZNF197, PRMT2, TRPC1, FYRD1, DNAJB14, MON2, ZNF449,
SRSF11, NKTR, TRAPPC11, ARID4A, CMTR2, BRD10, FNBP4, MYSM1, TARBP1, ZFP28, RRAGB, CAPN7, CTD-2623N2.3, MRPS31P5, TTC13, PJVK, BRAF, FAM8A1, VAMP4, ITFG1, HECTD2, AC074141.3, CASD1, COG3, POGZ,
ATP11B, PTPRM, SERINC1, ZBTB11, MMAA, HGSNAT, PFN1P2, FAM13B, UBXN4, CLDN18, TTC17, LPGAT1, OGA, MPDZ, SLC35A1, CCDC146, ARID4B, XPOT, PLA2G12A, DNAJC10, NHLRC3, OGT, ZNF287, PRPF39, TMED10,
IQSEC1, GABPA, BMS1P1, CLCC1, ODR4, SCAF11, AKAP11, METTL14, NFAT5, RNF139, STX7, SLC38A2, LATS1, SUPT7L, CGGBP1, ZNF605, NPIPB4, MARCHF6, USP48, ZNF529, PTPN21, RAD17, PHKB, ZFP62, ZNF234,
N4BP2L2, ZNF846, ATOSA, PREPL, MTX3, LRP11, HCFC2, SPPL2A, ULK2, RNF19A, CLIP1, ZMYM2, ZFP2, ZNF189, PSEN1, ZNF334, FBXO11, NALCN, ZNF615, IL1RAP, MEX3C, NAALADL2, ARHGEF10, ZNF329, ZNF160,
TMEM260, SS18, AGO4, ERMARD, ZNF25, ZDHHC17, COLQ, MIA3, CEP290, PEX1, FGF14, LANCL1, WDR26, TBC1D19, ZNF638, PCDHB14, AF011889.5, RBM26, PLGLB1, SAXO4, ZNF514, GPATCH2L, NPHP3, FBXL17, DCUN1D4,
NHLRC2, TIA1, ZNF841, GATAD1, KLHL27, ATF6, BBS2, ZNF441, WNK1, FAN1, GLS, ZNF404, GORAB, RPS6KB1, DAAM1, CCDC80, SLC66A3, ZDHHC21, RALGAPA1, RBM33, FKTN, PNISR, ZNF780B, VPS13A, TRIM4,
TMEM168, PLEKHA1, AGL, DOP1A, CLIP4, TRIM13, BIVM, KIF3A, UBTD2, TP53INP1, ANAPC4, ETAA1, CMTM4, ZNF354C, ZNF260, ZNF140, RGL4, TMEM267, ZNF112, GON4L, LRRC37A3, TAF1, ZNF302, INPP4A, SIKE1,
IFNAR1, GCC2, GLG1, GOLGA8N, CREBZF, EPS15, HEATR5A, SOS2, HYCC2, ACAD11, RBM5, CLCN3, PRKAR1A, WASL, TBCEL, ATP6AP2, EFCAB13, MED23, MARF1, ZNF800, TM9SF3, PCMTD2, ARHGAP5, NAA30, CRYGS,
RRN3P1, ATRN, ZNF135, PGAP1, LHX4, KMT5B, GPX8, ZNF570, AMACR, PRSS23, CDC42BPA, ZNF83, ZNF419, ZBED5, PCNX4, FBXO3, PPIEL, RAB11FIP1P1, ATF2, C6orf89, RP11-49C9.2, FCHSD2, TCEA1, RRM2B, NEK1

Transcription factor: ZNF84 (zinc finger protein 84)
